MP_ABNORMAL_PHARYNGEAL_ARCH_ARTERY_MORPHOLOGY
Mus musculus, MSigDB 2026.2.Mm, Mammalian Phenotype Ontology

any structural anomaly of the vessels formed within the six (five in mammals) pairs of branchial arches in embryogenesis; in the adult, some of these vessels give rise to the great vessels

Exact source: MP:0002672

Members (45):
Acvrl1, Aldh1a2, B9d2, Ccm2, Chd7, Chrd, Edn1, Efnb2, Fgf8, Foxc1, Foxc2, Foxh1, Foxo1, Gata3, Gbx2, Hand2, Hdac7, Hif1a, Kat6a, Kat7, Krit1, Ltbp1, Map3k7, Mef2c, Mrtfb,
Nkx2-5, Nrp1, Pax3, Pax9, Pitx2, Plxnd1, Prrc2b, Rdh10, Ripply3, Rpgrip1l, Rxra, Sh3pxd2a, Smad7, Smg9, Tbx1, Tbx2, Traf6, Vegfa, Vezf1, Zmiz1
